# MYSM1 (Myb like, SWIRM and MPN domains 1)

Organism: Homo sapiens
Source: ChEA3 tissue library, all tissues
Content: genes co-expressed with the factor in samples of this tissue

Co-expressed genes (300):
CTD-2010I16.1, CTD-2192J16.20, MDN1, SMG1, RANBP2, NUFIP2, DDX17, SP1, GORASP1, OGT, UBR4, UBR5, JMJD1C, AC011742.3, USP24, VPS39, CNOT1, SETX, CCNT2, HNRNPU, NSD1, CELF1, SFPQ, PTAR1, HEATR1,
EIF4EBP2, HELZ, MACF1, BIRC6, BLTP1, PRKDC, SF3B1, SCAF8, SERBP1, ZNF207, U2SURP, UBXN7, XPO1, TBL1X, RIF1, ICE2, EP300, BCLAF1, RBM26, TASOR2, PRR14L, UBE2K, ATM, VPS13C, ZC3H11A,
ELK4, SETD2, TPR, RNF169, BTAF1, AP3B1, DDI2, RGPD6, PSME4, G3BP1, PIK3C2A, NFAT5, PIKFYVE, EIF4B, FUBP1, PANK3, ZKSCAN8, ANAPC1, TRIM71, CHD2, CEP350, NUP153, NUP205, SRRM2, DMXL1,
ARFGEF2, SYNJ2BP, DDX42, TNKS2, PTBP3, ASCC3, STK26, NIPBL, HUS1, TOPBP1, PPP1R12A, UTRN, SRSF10, MDM4, EIF3A, NKTR, G3BP2, KMT2A, DHX15, ICE1, STRN, QSER1, DICER1, PKN2, PPP4R3A,
L1TD1, RBM39, TAOK1, PCM1, AP000769.1, UBN2, AHCTF1, BRWD3, IREB2, USP34, KDM3B, MIB1, AFF4, UBP1, SEC23IP, RP11-488L18.4, SLC38A2, SYNCRIP, CDC7, PPP6R3, PHC1, DDX3X, WDR26, CCDC14, TRAPPC10,
C13orf42, ZNF507, TCERG1, MDC1, MED13L, SMG1P1, AASS, MYCBP2, HUWE1, MYH10, ATXN7, HECTD1, RLIM, PNN, CCNT1, ZNF24, PUS3, WAPL, USP7, NPM1, FEM1B, PAICS, PDS5A, IPO7, PPM1B,
PAXBP1, CTD-2313N18.7, CBL, SON, HNRNPA3, SMCHD1, ZNF121, SP3, DNAJC10, SIRT1, TRIP12, AQR, ZNF33A, PER2, DDX21, HNRNPA2B1, NUP98, GOLGB1, NR2C2, MSL2, ERBIN, ABHD12B, AFF1, NF1, HERC1,
DNMT3B, MED13, PRPF40A, CHD1, ANKRD17, ARL5B, RALGAPB, HIVEP1, SMARCC1, NANOGP8, DIDO1, HAPSTR1, LARP4, DHX9, ITPR2, ASXL2, SLC16A1, KDM7A, BDP1, DCP2, TPP2, RBM27, SPG11, RIMOC1, TJP1,
CTDSPL2, WASH5P, GMPS, CD2AP, TNRC6A, SMG1P3, TMEM167A, RCAN3, CHML, WDHD1, VPS13A, ORC2, NASP, ARFGEF1, CREB1, RBM33, CRIPTO, SUPT16H, WNK1, MBTD1, LRPPRC, ZMYM4, PRRC2C, PTCD3, ZNF510,
BRAF, CD46, RP11-110I1.5, ARSDP1, PGGT1B, YOD1, WDFY3, IARS1, ZNF69, JARID2, SOS2, XRCC5, TERF1, WRN, MGA, POLA1, GPATCH2L, PCF11, MAPK6, FRAS1, RBM15, RICTOR, UBR2, UHRF2, KHDC4,
ARL5A, RP11-731D1.1, DIS3, ANKHD1-EIF4EBP3, USP44, PCNX1, ELF2, ZBTB44, KNTC1, ZNF211, FXR1, GPBP1L1, SLC25A36, LRP6, SMARCA1, LRBA, BOD1L1, TRRAP, RESF1, ATP11B, WWC2, APOBEC3B, FOXN3, RP11-1023L17.1, DDX6,
DMTF1, SMG7, BCOR, CLOCK, CREBZF, USP9X, TCF20, WDR36, KTN1, ZNF732, SLC38A1, FBXW2, INTS6, KRR1, GULP1, DDX18, ZNF451, TRIM24, LRRK1, NANOG, ZNF93, MIA3, RELCH, RSRC2, ADNP
